Organism: Gallus gallus
Source: Gene Ontology annotations
Aspect: biological process
Evidence codes: IBA biological aspect of ancestor; IEA electronic annotation; ISS sequence or structural similarity

Genes annotated directly (3):
- MYO7A (myosin VIIA): involved in, IEA
- PAX6 (paired box 6): involved in, IBA; IEA
- SOX3 (SRY-box 3): involved in, ISS

Genes annotated directly: involved in, IBA (16):
A0A8V0XXN4 A0A8V0ZEX7 ASCL1 ATOH1 ATOH7 BHLHA15 BHLHE22 NEUROD1 NEUROD2 NEUROD6 NEUROG2 OLIG2 OLIG3 PAX2 PAX5 TFAP4

Further genes annotated to more specific terms (196):
A0A8V0X186, A0A8V0X735, A0A8V0XVE9, A0A8V0XY91, A0A8V0YC42, A0A8V0YYM3, A0A8V0Z537, ACHE, ACTL6A, ADAM10, ADAMTS18, AGTPBP1, ALDH1A3, ANGPTL7, AP3D1, ATF4, ATF6B, ATG4B, ATP8B1, BCL2, BFSP1, BLOC1S5, BLOC1S6, BMP6, BMP7,
BMPR2, BSG, CACNA1C, CASP6, CEP290, CHD7, CLDN19, CLRN2, CNGA3, COL4A1, COL5A1, CPAMD8, CRB1, CRB2, CRYAA, CRYBA1, CRYBA2, CRYBA4, CRYBB1, CRYBB2, CRYBB3, CRYBG3, CRYGN, CYP1B1, DCX,
DLL1, DRD2, DSCAM, DSCAML1, DZANK1, ECE1, EFEMP1, EPHA2, EPHA4, EPHB2, EYA4, FABP7, FBN1, FBN2, FGF2, FGF9, FOXN4, FREM2, FZD4, GABRA5, GABRB3, GATA3, GPM6A, GRXCR1, GSC,
HDAC1, HIPK2, HOXA1, IFT122, IFT88, IGF1, INHBA, INS, INTU, JAG1, JAG2, KCNQ1, KDM2B, LAMA1, LAMA4, LHX1, LHX3, LOC107054425, LOC121107687, LOC121107692, LRIG1, LRIG2, LRIG3, LRP5, MAB21L1,
MAB21L2, MCM2, MED1, MEGF11, MEIS1, MEIS2, MFAP2, MFAP5, MSX1, MYO3B, MYO6, NBL1, NECTIN1, NECTIN3, NEUROD4, NF2, NHS, NOG, OC90, OPN4, OPN5, OSR1, OTOP1, PAFAH1B1, PBX4,
PCDH15, PDGFRB, PDZD7, PHACTR4, PI4KB, PMEL, POU3F4, PRICKLE1, PROM1, PROX1, PRPH2, PTF1A, PXDN, RAB18, RARB, RBP4, ROR1, RORB, SAMD7, SAXO6, SCO2, SDK1, SDK2, SH3PXD2B, SHH,
SIX3, SIX5, SLC1A1, SLC30A4, SLC39A5, SMARCA4, SMCHD1, SMOC1, SOBP, SOX11, SOX12, SOX2, SOX21, SOX9, SPARC, STAT3, STOX1, STRA6, TBC1D32, TBX2, TBX3, TCAP, TDRD7, TGFB2, TGFBR2,
TH, THY1, TMEM132E, TMIE, TMOD1, TSKU, TSPAN12, TTC39C, TWIST1, TYRP1, USH1C, USH2A, WDPCP, WHRN, WNT2B, WNT3A, WNT7B, WNT9A, ZHX2, ZIC1, ZIC3

GO term: sensory organ development
The process whose specific outcome is the progression of sensory organs over time, from its formation to the mature structure.
Identifier: GO:0007423
Synonyms: sense organ development
Parent terms: is a animal organ development
Child terms with annotated genes: eye development (131); sensory organ boundary specification (1); ear development (72); nose development (7); tongue development (4); neuromast development (1); otic vesicle development (3); sensory organ morphogenesis (86)
